# leukotriene-C(4) hydrolase activity

Organism: Danio rerio
Source: Gene Ontology annotations
Aspect: molecular function
Evidence codes: IBA biological aspect of ancestor

Catalysis of the reaction leukotriene C(4) + H2O= leukotriene D(4) + L-glutamate.

Genes annotated directly (1):
- ggt5a (gamma-glutamyltransferase 5a): enables, IBA

Identifier: GO:0002951
Parent terms: is a omega peptidase activity
